Gene set: PMC8423434-mmc7.xlsx-SOX2 HENSM-Genes N 2733 SOX2
Species: Homo sapiens
Database: Enrichr library Rummagene transcription factors
Study: PMC8423434
Set type: gene sets mined from supplementary tables of open-access papers
Resource: https://rummagene.com/

Genes (1815):
A4GALT, ABCA1, ABCA3, ABCB5, ABCC1, ABCC4, ABHD10, ABLIM2, ABTB3, ACADSB, ACCS, ACOT8, ACOXL, ACSL3, ACTBL2, ACTN1, ACTN2, ACTR2, ACTR3B, ACVR1, ADA, ADAM2, ADAM28, ADAMTS16, ADAMTS8,
ADAP1, ADAR, ADAT2, ADCY1, ADCY5, ADCY8, ADCYAP1, ADGRB3, ADGRG2, ADGRG4, ADGRL3, ADRA2C, AEBP2, AFF1, AFF2, AGO1, AGTPBP1, AJAP1, AK4, AK4P3, AKAIN1, AKAP13, AKAP3, AKAP6, AKAP7,
AKIRIN1, ALCAM, ALDH1A2, ALDH1A3, ALG10, ALG10B, ALKAL1, ALPG, ALPI, ALPK2, ALPP, AMBRA1, ANAPC10, ANAPC4, ANGPT1, ANK2, ANKRD1, ANKRD40, ANKRD6, ANKS1B, ANO5, ANO6, ANXA10, ANXA2, ANXA2P2,
ANXA5, AP2A1, AP2A2, AP3B1, APELA, APLNR, APOA1, APOBEC3B, APOBEC3D, APOBEC3F, APOBEC3G, APOBEC3H, APP, AR, ARB2A, ARHGAP15, ARHGAP42, ARHGAP6, ARHGEF12, ARHGEF3, ARHGEF38, ARHGEF6, ARID1B, ARL15, ARL4A,
ARL8B, ARMCX2, ARRDC3, ARX, ASAP1, ASAP2, ASH2L, ASIC2, ASIP, ASPNAT, ASXL3, ATE1, ATF7IP2, ATG2B, ATL2, ATOH1, ATOSA, ATP1A1, ATP6AP2, ATP6V0A4, ATP6V1A, ATP8A2, ATPSCKMT, ATRX, ATXN3,
ATXN7L1, AUTS2, AVL9, AXIN2, AZIN1, B3GNT2, B3GNT7, B4GALT4, BAG3, BAMBI, BANP, BARHL2, BASP1, BBS9, BCAT1, BCHE, BCKDHB, BCL2L14, BCL7A, BCOR, BDH1, BDNF, BEND3, BEND5, BEX4,
BFAR, BHLHA9, BICD1, BICRA, BIRC8, BLTP3B, BMP2, BMP2K, BMP4, BMP5, BMP6, BMPER, BMS1, BNC2, BOD1L1, BRINP1, BRINP2, BRINP3, BRWD3, BTBD2, BTBD7, BTG2, BUB1, BUD13, C1GALT1,
C1R, CA10, CAAP1, CACHD1, CACNA2D1, CACNG3, CADPS, CALB2, CALCRL, CALN1, CAMKMT, CANT1, CAPN2, CAPN3, CAPZA2, CARMIL1, CASK, CAVIN3, CBY2, CCDC117, CCDC138, CCDC148, CCDC170, CCDC182, CCDC33,
CCDC34, CCDC88A, CCDC9, CCL1, CCN2, CCND3, CCNH, CCT8L1P, CCT8L2, CCZ1, CCZ1B, CD200, CD36, CD5L, CD99L2, CDAN1, CDC123, CDC25A, CDC42, CDC42EP3, CDH11, CDH13, CDH18, CDH19, CDH2,
CDH4, CDH6, CDH7, CDH8, CDIN1, CDK13, CDK17, CDK20, CDK5R1, CDK5RAP2, CDK6, CDKAL1, CDKN3, CDON, CDX2, CDX4, CEBPZ, CECR2, CELF3, CELF4, CELSR1, CEMIP2, CENPO, CEP112, CER1,
CFAP20DC, CFAP418, CFAP54, CFAP95, CHD9, CHEK2, CHGB, CHN1, CHP2, CHST8, CINP, CISD2, CITED2, CLASP2, CLCN5, CLDN1, CLDN18, CLDN3, CLEC3A, CLEC4D, CLEC4E, CLEC5A, CLIC5, CLINT1, CLMP,
CLRN1, CLSTN2, CNBD1, CNGA1, CNKSR2, CNKSR3, CNN3, CNOT11, CNOT6L, CNTF, CNTN4, CNTN5, CNTN6, CNTNAP5, COBL, COL17A1, COL22A1, COL2A1, COL4A6, COLEC12, COLGALT2, COP1, CORO2B, COX20, CP,
CPA2, CPA6, CPAP, CPEB4, CPNE5, CPXCR1, CR1, CR1L, CRACD, CRACR2A, CRADD, CREB1, CRHR1, CRISP1, CRP, CRTC3, CRYGB, CRYGN, CSF1, CSF3R, CSGALNACT1, CSMD3, CSRNP3, CSRP2, CSTF2T,
CT47A1, CT47A10, CT47A11, CT47A12, CT47A2, CT47A3, CT47A4, CT47A5, CT47A6, CT47A7, CT47A8, CT47A9, CT47B1, CT47C1, CTAGE1, CTAGE15, CTAGE4, CTAGE6, CTAGE8, CTAGE9, CTNNA2, CTSO, CTTN, CUL2, CWC15,
CWC22, CXADR, CXCL17, CXXC4, CYB561, CYP27A1, CYP2S1, CYP7B1, DAAM1, DACH1, DACT1, DAGLB, DAP, DAPK1, DAPL1, DAZ1, DAZ2, DAZ3, DAZ4, DAZL, DCAF4, DCAF4L1, DCAF4L2, DCAF8L1, DCAF8L2,
DCC, DCN, DCP2, DDAH1, DDR2, DDX18, DDX3X, DDX43, DDX46, DDX60, DEFB115, DEFB116, DENND1A, DENND1B, DENND4C, DENND5A, DERL1, DGKH, DGKI, DHRS7B, DIPK2A, DLD, DLG2, DLGAP1, DMAC1,
DMD, DMRTA2, DMXL1, DNAAF11, DNAH14, DNAJB6, DNAJC13, DNAJC25, DNAJC25-GNG10, DND1, DNER, DNMBP, DNMT3B, DOCK3, DOK5, DPP10, DPPA4, DPPA5, DPYD, DPYSL3, DRAM1, DSCAM, DSEL, DSP, DTNBP1,
DUSP10, DUSP12, DUSP16, DUSP23, DUSP6, DUT, DYM, DYNC1LI1, DYRK1A, E2F7, EBF1, EBF2, ECE1, EDA, EDDM3A, EDDM3B, EDIL3, EDNRA, EEF2KMT, EEPD1, EFHD2, EFNA5, EHMT1, EIF1B, EIF4EBP1,
ELAPOR1, ELF2, ELMO1, EMID1, EML1, EMP1, EMSY, ENOX1, ENPEP, ENSA, ENTREP2, EOMES, EPB41, EPC2, EPDR1, EPHA3, EPHA4, EPHA6, EPHA7, EPHB1, EPRS1, EQTN, ERC1, ERI1, ERO1A,
ESR2, ESRRG, ETS1, ETS2, ETV6, EVI5, EXOC6, EXOC6B, EXOSC9, EXT1, EYA1, EYA4, F11, FA2H, FABP12, FABP6, FAF1, FAM107A, FAM120B, FAM124A, FAM133A, FAM133B, FAM135B, FAM161A, FAM163A,
FAM174B, FAM187B, FAM204A, FAM222B, FAM227A, FAM227B, FAM47A, FAM47B, FAM47C, FAM47DP, FAM78B, FAM81B, FAM86B1, FAM86B2, FANCB, FANCF, FAR2, FAT1, FAT4, FBP1, FBRS, FBXO15, FBXO34, FBXO5, FBXO7,
FBXW10, FBXW10B, FBXW11, FCAMR, FCHSD2, FEM1B, FERD3L, FEZF1, FEZF2, FGD3, FGD4, FGF1, FGF13, FGF16, FGF7, FGFR1, FHDC1, FHIT, FIGNL1, FILIP1L, FLAD1, FLNB, FLRT2, FLT3, FMN1,
FMO2, FNDC3B, FNIP1, FOXB2, FOXD4, FOXD4L1, FOXD4L3, FOXD4L4, FOXD4L5, FOXD4L6, FOXI3, FOXK1, FOXN2, FOXN3, FOXO1, FOXP1, FOXP2, FPGT-TNNI3K, FRG1, FRMD4B, FRYL, FSCB, FST, FSTL4, FTO,
FURIN, FUT9, FUZ, FZD5, FZD7, FZD8, FZD9, FZR1, GABRB3, GABRG2, GABRQ, GABRR2, GAD2, GALK2, GALNT17, GALNT3, GALNT7, GAS1, GAS2L3, GAST, GATA6, GBX2, GC, GCFC2, GCG,
GCKR, GCNT2, GCOM1, GCSAM, GDAP1, GDF11, GDPD4, GFPT1, GFRA1, GFRAL, GGA3, GGACT, GHRH, GHSR, GIMAP5, GJA1, GJA8, GLI2, GLI3, GLRA1, GLRB, GLS, GMCL1, GMCL2, GMPR,
GNAI3, GNAL, GNPTAB, GOLGA4, GORAB, GOT2, GPAT3, GPATCH2, GPC4, GPC6, GPHN, GPR174, GPR19, GPR21, GPR31, GPR52, GPR68, GPR85, GPRC6A, GRAMD1C, GRB10, GRB14, GRB2, GREB1L, GRHL3,
GRIA1, GRIA3, GRID2, GRIK2, GRIN2A, GRIN2B, GRIP1, GRK3, GRM3, GRPR, GRXCR1, GSDME, GSN, GSTA1, GSTA2, GSTA3, GSTA5, GSX2, GTF2IRD1, GUCY1A2, GYPC, H1-1, H2AC18, H2AC19, HACD4,
HACE1, HBE1, HCN1, HCRTR1, HDAC8, HDAC9, HDGFL1, HEBP2, HECTD1, HELB, HELZ, HERC1, HESX1, HHAT, HIF1A, HIKESHI, HIVEP2, HK3, HMCN1, HMGA2, HMGCR, HMGN5, HNF1B, HNF4G, HNRNPU,
HOPX, HOXB1, HPCAL1, HPCAL4, HPN, HPSE, HS3ST3A1, HS3ST4, HS3ST5, HSD17B4, HSPA12A, HTR1F, HTR2A, HTR2C, HUS1, HYDIN, ICOS, ID3, IER2, IER5, IFITM2, IFITM3, IFNAR2, IFRD1, IGF1,
IGFBP1, IGSF1, IL13RA1, IL15, IL1B, IL1RAP, IL1RAPL1, IL20RB, IL34, IL7R, IMMP1L, IMPG1, INHBA, INO80D, INPP4A, INPP4B, INSC, IPCEF1, IPMK, IPO7, IQGAP2, IQSEC3, IRS1, IRX6, ISL2,
ITLN1, ITLN2, ITPKB, ITPR2, ITPRID1, IVNS1ABP, JADE1, JAM2, JARID2, JMY, KANSL1, KAT2B, KATNIP, KCNA3, KCND2, KCNH7, KCNH8, KCNJ1, KCNJ2, KCNJ3, KCNJ6, KCNMB2, KCNMB4, KCNN2, KCTD16,
KCTD3, KDM2B, KDM4A, KDM4C, KDM5B, KHDRBS1, KHDRBS3, KIAA0513, KIAA1217, KIAA1958, KIF15, KIF16B, KIF21A, KIF26B, KIF2B, KIF5C, KIRREL1, KIZ, KLF13, KLF17, KLF4, KLF5, KLF7, KLHL12, KLHL29,
KLHL3, KLHL4, KMT2A, KMT2C, KRT10, KRT12, KRTDAP, KSR2, KYAT1, L3MBTL3, LALBA, LAMA2, LAMA3, LAMB1, LANCL3, LARGE1, LARGE2, LARP1B, LARS2, LBP, LDB2, LEFTY1, LEFTY2, LGR6, LHFPL1,
LHFPL5, LHFPL6, LHX8, LILRA5, LIMCH1, LINC02210-CRHR1, LINGO1, LINGO2, LMNB1, LMNTD1, LMOD3, LMX1A, LMX1B, LNPK, LOXHD1, LPAR1, LRFN5, LRIG1, LRMDA, LRP1B, LRP2BP, LRRC41, LRRC4C, LRRC52, LRRC7,
LRRIQ3, LRRN1, LRRN2, LRRN3, LRRTM1, LRRTM3, LRRTM4, LY6H, LYPD6B, LYRM2, LYRM4, LYRM9, MACROH2A1, MAF, MAGEB1, MAGEB2, MAGEB4, MAGEB6, MAGEB6B, MAGEC2, MAGED2, MAGEL2, MALSU1, MAMDC2, MAN1C1,
MANEA, MAOA, MAP2, MAP2K4, MAP2K5, MAP3K1, MAP3K13, MAP3K4, MAP3K7, MAP4K3, MAP4K4, MAP7, MAPK10, MAPKAP1, MARCKS, MBIP, MBNL2, MBNL3, MBP, MC2R, MC4R, MCHR1, MCM8, MED12, MED13,
MED13L, MED6, MEGF9, MEIS2, METTL14, MFHAS1, MGAT5, MIA2, MID1, MINAR2, MINDY3, MIS18BP1, MKRN1, MKRN4P, MLEC, MMP16, MMUT, MN1, MOBP, MORC3, MORF4L2, MPC1, MPDZ, MPLKIP, MPPED2,
MPZL1, MRAP2, MRC2, MRGPRX2, MRGPRX3, MRPL1, MRPL19, MRPL20, MRPS10, MRPS5, MRS2, MSGN1, MSH6, MSR1, MSTO1, MTA3, MTF2, MTHFD1L, MTM1, MTMR1, MTNR1B, MTTP, MUC15, MUC4, MXI1,
MYL4, MYLIP, MYO1E, MYO3B, MYO5C, MYOZ2, MYRIP, MYSM1, MYZAP, NAA20, NAALADL2, NAGA, NAGK, NALCN, NALF2, NAMPT, NANOG, NANOGP1, NANOGP8, NARS2, NAV2, NBDY, NBEA, NCALD, NCAPG,
NCOA1, NCOA3, NCOA5, NCOR2, NDST3, NDST4, NDUFAF5, NDUFS5, NDUFV2, NEIL3, NEK10, NEK11, NELL1, NES, NETO2, NFASC, NFE2L1, NFYC, NHEJ1, NIBAN1, NINJ2, NKAIN1, NKAIN2, NKX1-1, NLK,
NLRC3, NLRP12, NMBR, NMNAT2, NMUR2, NNMT, NOBOX, NOG, NOL4, NOS1AP, NOTCH2, NPAS3, NPBWR1, NPEPPS, NPHS2, NPSR1, NPY, NR2C1, NR2F2, NR5A2, NR6A1, NRARP, NRBF2, NRCAM, NRG1,
NRIP1, NRK, NRP2, NRROS, NRXN1, NRXN3, NSMAF, NSMCE2, NSMCE3, NSUN4, NSUN7, NTMT2, NTN1, NTRK2, NTRK3, NUAK1, NUCKS1, NUDT12, NUF2, NUFIP1, NUP35, NVL, NYAP2, OBI1, OCA2,
OCSTAMP, OFD1, OGN, OLFML3, OLIG3, OMG, ONECUT1, ONECUT2, OPCML, OPTC, OR2H2, OR4E1, OR4K1, OR5AR1, OR5H1, OR5H15, OR5H2, OR5H8, OR6A2, OR6Y1, OR9K2, OSBPL6, OSBPL8, OTX2, P2RY1,
P2RY12, P4HTM, PABPC4L, PABPC5, PACSIN2, PAIP2B, PAK1, PAK3, PAPSS2, PARD3, PARN, PARP11, PAWR, PBX1, PBX3, PCCA, PCDH1, PCDH10, PCDH11X, PCDH11Y, PCDH19, PCDH7, PCDH9, PCDHAC2, PCDHGA5,
PCLAF, PCLO, PCNX2, PDCL3, PDE1A, PDE1B, PDE3A, PDE4B, PDE4DIP, PDGFRA, PDHA1, PDK1, PDZD2, PDZRN4, PEA15, PEAK1, PEBP1, PEBP4, PEPD, PEX5L, PFKP, PFN3, PGBD5, PGM1, PHACTR2,
PHC1, PHIP, PHLDA1, PHTF2, PIK3AP1, PIK3CG, PIK3R3, PIK3R4, PIM1, PIM2, PIM3, PIP5K1C, PIPOX, PITX2, PJA1, PKIA, PKN2, PKP2, PLAAT1, PLAGL1, PLCB4, PLD5, PLD6, PLEKHA2, PLEKHA7,
PLEKHB2, PLEKHG3, PLEKHG5, PLEKHG6, PLEKHM3, PLG, PLOD2, PLPP3, PLPP7, PLS3, PLSCR1, PLXNA2, PLXNC1, PMAIP1, PNN, PNPLA8, PODXL, POLI, POLR2M, POM121L12, POU2F1, POU3F2, POU3F4, POU5F1, POU5F1B,
POU5F2, PPARGC1A, PPAT, PPBP, PPEF2, PPFIA4, PPM1B, PPP1R12A, PPP1R12B, PPP1R17, PPP1R21, PPP2R2B, PPP2R5A, PPP3CC, PQBP1, PRDM1, PRDM14, PRDM5, PRELID2, PRELID3B, PREX2, PRICKLE1, PRIMA1, PRKAG2, PRKAR2A,
PRKCA, PRKCB, PRKD1, PRKG2, PRMT2, PRNP, PRODH, PROK2, PROM1, PROS1, PRPS1, PRR16, PRRC2B, PRRC2C, PRRG1, PRSS12, PRSS48, PRTG, PRUNE2, PSAT1, PSEN2, PSIP1, PSMB1, PSMD9, PSORS1C2,
PTCHD1, PTCHD4, PTER, PTGFRN, PTGR3, PTPDC1, PTPRB, PTPRG, PTPRN, PTPRQ, PTPRZ1, PTRHD1, PUF60, PUM2, PXDN, RAB3C, RAB3GAP1, RAB3GAP2, RAD51AP2, RAI14, RANBP17, RAP1GAP2, RAPGEF2, RASAL2, RASEF,
RASGRF2, RASL10B, RASL11B, RBFOX1, RBL1, RBM22, RBM26, RBM3, RBM43, RBMS3, RCC2, RCN1, REC114, REPS1, RERE, RESF1, REST, RETREG1, RFX3, RFX8, RGMA, RGS17, RGS20, RGS6, RHBDD2,
RHBDL3, RHOB, RHOU, RIC1, RIF1, RIMS1, RIMS2, RIPK1, RLIM, RMND5B, RNASE6, RNASET2, RNF112, RNF125, RNF130, RNF144B, RNF152, RNF20, RNF217, RNF220, RNF24, RNF32, RNF38, RNGTT, ROBO1,
ROBO2, ROR1, RORA, RPH3A, RPL10L, RPL21, RPS24, RPS6KA5, RPS6KC1, RRAGC, RRAS2, RRM2B, RSF1, RTBDN, RTL3, RTN4IP1, RTP4, RUNX1, RUNX1T1, RUVBL1, RXFP2, RYBP, S100A16, SACK1B, SACM1L,
SACS, SAE1, SAG, SALL3, SALL4, SAMD4A, SAMD5, SAMHD1, SAP130, SCAF4, SCG2, SCGB3A2, SCHIP1, SCN5A, SDCBP, SDHC, SDK1, SEC14L1, SEC22B, SEC61G, SEC63, SEMA3A, SEMA3D, SEMA3E, SEMA6D,
SEPHS1, SERBP1, SERF1A, SERF1B, SERGEF, SERINC5, SERTAD4, SETD7, SFRP2, SFSWAP, SFXN1, SGK1, SGMS2, SGPP1, SGPP2, SH2B3, SH2D1A, SH2D4B, SH3RF1, SH3YL1, SHANK2, SHB, SHCBP1L, SHISA2, SHISA6,
SHISA9, SHROOM2, SHROOM3, SI, SIAH2, SIM1, SIN3A, SINHCAF, SIPA1L2, SIRPA, SIX1, SIX2, SKAP2, SKOR1, SLA2, SLAIN2, SLAMF1, SLC13A1, SLC15A2, SLC16A7, SLC22A16, SLC22A2, SLC23A2, SLC24A2, SLC25A25,
SLC25A33, SLC25A4, SLC25A44, SLC27A6, SLC2A12, SLC2A13, SLC2A14, SLC2A3, SLC35A5, SLC35D3, SLC35E4, SLC35F1, SLC35F3, SLC35F6, SLC35G1, SLC36A2, SLC37A3, SLC38A4, SLC38A9, SLC3A1, SLC44A1, SLC45A1, SLC46A1, SLC5A12, SLC60A2,
SLC6A14, SLC6A15, SLC6A6, SLC7A5, SLC8A1, SLC9A8, SLCO1A2, SLCO4C1, SLCO5A1, SLF1, SLITRK1, SLITRK2, SLITRK5, SLN, SLTM, SLX4IP, SMAD6, SMAD7, SMARCA1, SMARCA2, SMC6, SMG7, SMIM10, SMIM10L2A, SMIM10L2B,
SMIM31, SMLR1, SMN1, SMN2, SMPD1, SMPDL3A, SMURF1, SNAI2, SNCG, SNN, SNRPN, SNTB1, SNURF, SNX13, SNX16, SNX19, SNX2, SNX5, SNX7, SNX9, SORBS2, SORL1, SOS1, SOWAHD, SOX11,
SOX14, SOX2, SOX3, SOX5, SOX6, SOX9, SP4, SP5, SPATA45, SPATA7, SPATS2L, SPCS3, SPDL1, SPEN, SPHKAP, SPIN4, SPINK2, SPIRE1, SPON1, SPP1, SPP2, SPRED2, SPRY2, SPRY3, SPTLC1,
SRP19, SRRM4, SRSF10, SRSF4, SS18, SSB, SSTR1, SSX1, SSX2, SSX2B, SSX3, SSX4, SSX4B, SSX5, SSX6P, SSX7, SSX8P, SSX9P, ST3GAL6, ST6GAL1, ST6GALNAC5, STAC3, STAG2, STAM2, STARD13,
STARD9, STEAP4, STIM2, STK3, STK32A, STK39, STMN1, STMN2, STN1, STOX2, STRADB, STX16, STX17, STX18, STX2, STXBP3, STXBP6, SUCO, SUFU, SUSD1, SUV39H2, SVOPL, SWAP70, SWT1, SYBU,
SYK, SYNDIG1, SYNE2, SYNPR, SYT1, SYT2, SYTL3, TALDO1, TANC1, TANK, TARS1, TASP1, TBC1D5, TBCA, TBX18, TBX22, TBX3, TCEA1, TCEAL3, TCEAL5, TCF4, TCF7L1, TCIM, TCL1B, TCP11,
TDRD5, TENM1, TENM3, TENM4, TENT5B, TENT5C, TERF1, TESPA1, TET2, TEX44, TFAP2C, TFDP2, TFG, TFPI, TGFA, TGFB3, TGFBR2, TGIF1, TGIF2LX, TGIF2LY, THADA, THSD4, THSD7B, THY1, TIAM2,
TICRR, TIMCC, TIMP4, TINAG, TLE1, TLK1, TLR5, TMC1, TMC5, TMEM114, TMEM117, TMEM132D, TMEM135, TMEM144, TMEM161B, TMEM167B, TMEM171, TMEM18, TMEM225, TMEM64, TMEM65, TMPRSS11E, TMPRSS5, TMTC1, TMTC2,
TMX4, TNFAIP6, TNFRSF21, TNIP1, TNNI3K, TNPO1, TNRC18, TNS3, TOB1, TOM1L1, TOMM7, TOX, TPBG, TPCN2, TPTE, TPTE2, TRAF4, TRAPPC8, TRAPPC9, TRIB1, TRIM24, TRIM26, TRIM36, TRIM42, TRIM43,
TRIM43B, TRIM49, TRIM49B, TRIM49C, TRIM49D1, TRIM49D2, TRIM51, TRIM51G, TRIM64, TRIM64B, TRIM64C, TRIM71, TRIM77, TRIO, TRIP4, TRMT10C, TRPC4AP, TRPC7, TRPS1, TRUB1, TSEN15, TSHZ2, TSLIG1, TSLIG3A, TSN,
TSPAN3, TSPAN8, TSPYL1, TSPYL6, TTBK2, TTC29, TTC39B, TUBB2A, TUBGCP2, TULP4, TUNAR, TUSC1, TUT7, TWSG1, TXLNG, TYRP1, TYW2, UBAP2, UBE2D2, UBE2E1, UBE2E3, UBE2G1, UBE2Q2, UGGT2, UGT1A6,
UGT3A1, UGT3A2, UGT8, UMPS, UNC80, UNC93A, UPRT, UQCR10, UQCRH, UQCRHL, USP1, USP15, USP28, USP7, UST, UTRN, UTS2, VASH2, VAT1L, VCAN, VCPKMT, VDAC1, VGLL3, VIT, VPS13A,
VPS37B, VRK1, VSNL1, VWA8, VWC2, VWDE, WARS1, WASF1, WASF3, WDFY1, WDFY3, WDR27, WDR33, WDR36, WDR49, WDR72, WEE1, WFDC8, WNT5B, WWTR1, XIAP, XIRP2, XKR4, XRCC2, XXYLT1,
XYLT1, YAP1, YIPF5, YIPF6, YPEL2, ZAP70, ZBTB20, ZBTB33, ZBTB47, ZBTB7C, ZBTB8B, ZC3H12C, ZC3H8, ZC3HAV1L, ZCCHC13, ZCCHC3, ZCCHC7, ZDHHC14, ZDHHC15, ZFHX3, ZFP64, ZFYVE1, ZFYVE9, ZHX2, ZIC4,
ZKSCAN2, ZMAT1, ZMAT2, ZMAT4, ZNF117, ZNF18, ZNF180, ZNF267, ZNF292, ZNF322, ZNF385B, ZNF398, ZNF407, ZNF462, ZNF483, ZNF486, ZNF490, ZNF506, ZNF532, ZNF595, ZNF608, ZNF648, ZNF679, ZNF7, ZNF708,
ZNF716, ZNF718, ZNF722, ZNF726, ZNF728, ZNF732, ZNF735, ZNF780A, ZNF804B, ZNF827, ZNF90, ZPLD1, ZSCAN2, ZSWIM7, ZYG11A
